# arthrogryposis multiplex congenita

Organism: Mus musculus
Source: Alliance of Genome Resources disease annotations
Evidence codes: IEA electronic annotation

A nervous system disease that is characterized by development of multiple joint contractures affecting two or more areas of the body prior to birth.

Associated genes (12):
- Kidins220 (kinase D-interacting substrate 220): implicated via orthology, IEA based on KIDINS220 (Hsa)
- Nek9 (NIMA (never in mitosis gene a)-related expressed kinase 9): implicated via orthology, IEA based on NEK9 (Hsa)
- Chrng (cholinergic receptor, nicotinic, gamma polypeptide): implicated via orthology, IEA based on CHRNG (Hsa)
- Gle1 (GLE1 RNA export mediator): implicated via orthology, IEA based on GLE1 (Hsa)
- Vps33b (vacuolar protein sorting 33B): implicated via orthology, IEA based on VPS33B (Hsa)
- Thoc2 (THO complex 2): implicated via orthology, IEA based on THOC2 (Hsa)
- Chrna1 (cholinergic receptor nicotinic alpha 1 subunit): implicated via orthology, IEA based on CHRNA1 (Hsa)
- Thoc2l (THO complex subunit 2-like): implicated via orthology, IEA based on THOC2 (Hsa)
- Myh8 (myosin, heavy polypeptide 8, skeletal muscle, perinatal): implicated via orthology, IEA based on MYH8 (Hsa)
- Tnni2 (troponin I, skeletal, fast 2): implicated via orthology, IEA based on TNNI2 (Hsa)
- Syne1 (spectrin repeat containing, nuclear envelope 1): implicated via orthology, IEA based on SYNE1 (Hsa)
- Chrnd (cholinergic receptor, nicotinic, delta polypeptide): implicated via orthology, IEA based on CHRND (Hsa)

Further genes annotated to more specific terms (49):
Adamts15, Lgi4, Myh3, Myh13, Piezo2, Ercc2, b2b2966Clo, Tor1a, Dst, Myh15, Myh7b, Musk, Tpm2, Ecel1, Myh6, Rapsn, Zbtb42, Tnnt3, Mylpf, Vipas39, Magel2, Ercc1, Adgrg6, pma, Pip5k1c,
Cyfip1, Cntnap1, Met, Fbn2, Myh2, Myh4, Piezo1, Myh7, Myh1, Adcy6, Plod2, Scyl2, Gldn, Dok7, Uba1, Erbb3, Dnm2, Ergic1, Pmp22, Neb, Dse, Nup88, Mybpc1, Mx2

Identifier: DOID:0080954
Synonyms: amyoplasia congenita; arthrogryposes; Arthrogryposis; arthrogryposis multiplex congenita (AMC); Congenital Arthromyodysplasia; congenital arthromyodysplasias
Parent terms: is a autosomal recessive disease; is a muscular disease; is a physical disorder; is a arthropathy; is a Musculoskeletal Abnormalities
Child terms with annotated genes: distal arthrogryposis (26); ARC syndrome (2); Bruck syndrome (1); lethal congenital contracture syndrome (13); hereditary neuropathy with liability to pressure palsies (1); arthrogryposis multiplex congenita-6 (1); Ehlers-Danlos syndrome musculocontractural type 2 (1); cerebrooculofacioskeletal syndrome 2 (1); cerebrooculofacioskeletal syndrome 4 (1); arthrogryposis multiplex congenita-1 (1); arthrogryposis multiplex congenita-3 (1); arthrogryposis multiplex congenita-4 (1); arthrogryposis multiplex congenita-5 (1); neurogenic-type arthrogryposis multiplex congenita-2 (2); fetal akinesia deformation sequence syndrome (4)
